Phenotype: short bipolar mitotic spindle
Species: Schizosaccharomyces pombe
Database: PomBase single-locus phenotype annotations
Description: A spindle phenotype in which the mitotic spindle is shorter than normal.
Identifier: FYPO:0000732
Synonyms: decreased mitotic spindle length; short mitotic spindle; short mitotic spindle during vegetative growth; short mitotic spindles; short spindle during mitosis
Parent terms: is a short spindle; is a abnormal bipolar mitotic spindle
Child terms with annotated genes: short bipolar mitotic spindle during metaphase (4); short bipolar mitotic spindle during anaphase (6)

Genes whose perturbation gives this phenotype (15):
- sim4 (kinetochore protein sim4): sim4-193 (unknown, Not assayed or wild type, microscopy) PMID:12719471
- ubp16 (ubiquitin hydrolase Ubp16): ubp16+ (wild_type, Overexpression, microscopy) PMID:15797925
- mis6 (centromere connector protein mis6): mis6-302 (amino_acid_mutation, Not assayed or wild type, microscopy) PMID:25375240
- acr1 (RNA polymerase I upstream activation factor complex subunit Acr1): acr1-936 (unknown, Not assayed or wild type, microscopy) PMID:18362178
- cut11 (spindle pole body docking protein Cut11): cut11delta (deletion, microscopy) PMID:9763447
- sad1 (protein Sad1): sad1.1 (amino_acid_mutation, Not assayed or wild type, microscopy) PMID:7744953
- dsk2 (ubiquitin domain-containing protein Dsk2): dsk2+ (wild_type, Overexpression, microscopy) PMID:15797925
- nuc2 (anaphase-promoting complex TPR lobe subcomplex subunit Apc3): nuc2-663 (amino_acid_mutation, Not assayed or wild type, microscopy) PMID:3283148
- sim3 (CENP-A chaperone, NASP family, Sim3): sim3-143 (amino_acid_mutation, Not assayed or wild type, microscopy) PMID:12719471
- kms2 (protein Kms2): kms2+ (wild_type, Knockdown, microscopy) PMID:24963130
- scn1 (tRNA-Ala): scn1-17 (nucleotide_mutation, Not assayed or wild type, microscopy) PMID:15126629
- pkl1 (kinesin-14 family minus-end directed microtubule motor Pkl1): pkl1delta (deletion, microscopy) PMID:11694582
- atb2 (tubulin alpha 2): ban5-996 (unknown, Not assayed or wild type, microscopy) PMID:8876193
- bir1 (survivin Bir1): bir1delta (deletion, microscopy) PMID:10571085
- pim1 (RCC1 family Ran GEF): pim1-F201S (amino_acid_mutation, Not assayed or wild type, microscopy) PMID:17476213; pim1-d1 (unknown, Not assayed or wild type, microscopy) PMID:25963819

Further genes annotated to more specific terms (7):
- clp1 (Cdc14 family protein phosphatase Clp1)
- dis1 (TOG/XMAP215 microtubule plus end tracking polymerase Dis1)
- swi6 (heterochromatin (HP1) family chromodomain protein Swi6)
- ase1 (antiparallel microtubule cross-linking factor Ase1)
- cdc48 (AAA family ATPase CDC48)
- klp9 (kinesin-6 family microtubule motor protein Klp9)
- mis4 (adherin Mis4)
